hereditary spastic paraplegia 23
Rattus norvegicus, Alliance of Genome Resources disease annotations

A hereditary spastic paraplegia that has material basis in variation in the chromosome region 1q24-q32.

Identifier: DOID:0110774
Synonyms: Abdallat Davis Farrage syndrome; Abdallat syndrome; Lison syndrome; spastic paraparesis, vitiligo, premature graying, characteristic facies; Spastic paraparesis-vitiligo-premature graying-characteristic facies syndrome; spastic paraplegia 23
Parent terms: is a autosomal recessive disease; is a vitiligo; is a hereditary spastic paraplegia; is a Facies
Evidence codes: IEA electronic annotation

Associated genes (1):
- Dstyk (dual serine/threonine and tyrosine protein kinase): implicated via orthology, IEA based on DSTYK (Hsa)
